# cd24

Organism: Homo sapiens
Source: Harmonizome dataset GeneRIF Biological Term Annotations
Set type: biological term
Association: gene-biological term associations from literature-supported statements describing functions of genes
Measurement: association by literature curation

CD24 molecule. This gene encodes a sialoglycoprotein that is expressed on mature granulocytes and B cells and modulates growth and differentiation signals to these cells. The precursor protein is cleaved to a short 32 amino acid mature peptide which is anchored via a glycosyl phosphatidylinositol (GPI) link to the cell surface. This gene was missing from previous genome assemblies, but is properly located on chromosome 6. Non-transcribed pseudogenes have been designated on chromosomes 1, 15, 20, and Y. Alternative splicing results in multiple transcript variants. [provided by RefSeq, Apr 2014] (NCBI Entrez Gene Database, 100133941)

Genes (42):
- ALDH1A1 (aldehyde dehydrogenase 1 family member A1)
- BAG1 (BAG cochaperone 1)
- CALB2 (calbindin 2)
- CD19 (CD19 molecule)
- CD22 (CD22 molecule)
- CD24 (CD24 molecule)
- CD44 (CD44 molecule (IN blood group))
- CDH1 (cadherin 1)
- CDH3 (cadherin 3)
- CLDN7 (claudin 7)
- CREB3L1 (cAMP responsive element binding protein 3 like 1)
- CREB3L2 (cAMP responsive element binding protein 3 like 2)
- CTNNB1 (catenin beta 1)
- DPP4 (dipeptidyl peptidase 4)
- EPCAM (epithelial cell adhesion molecule)
- ERBB2 (erb-b2 receptor tyrosine kinase 2)
- FOXL1 (forkhead box L1)
- FUS (FUS DNA/RNA binding protein)
- FUT4 (fucosyltransferase 4)
- FUT7 (fucosyltransferase 7)
- G3BP1 (G3BP stress granule assembly factor 1)
- HIF1A (hypoxia inducible factor 1 subunit alpha)
- IGFBP2 (insulin like growth factor binding protein 2)
- ITGB1 (integrin subunit beta 1)
- L1CAM (L1 cell adhesion molecule)
- LGALS1 (galectin 1)
- MMP2 (matrix metallopeptidase 2)
- MS4A1 (membrane spanning 4-domains A1)
- NANOG (Nanog homeobox)
- NDRG2 (NDRG family member 2)
- NFKB1 (nuclear factor kappa B subunit 1)
- NOTCH1 (notch receptor 1)
- PROM1 (prominin 1)
- S100A4 (S100 calcium binding protein A4)
- S100A7 (S100 calcium binding protein A7)
- SRC (SRC proto-oncogene, non-receptor tyrosine kinase)
- STAT3 (signal transducer and activator of transcription 3)
- TFPI2 (tissue factor pathway inhibitor 2)
- TGFB3 (transforming growth factor beta 3)
- TGM2 (transglutaminase 2)
- TWIST1 (twist family bHLH transcription factor 1)
- VEGFA (vascular endothelial growth factor A)
